PMC2651818__F3
Homo sapiens, Harmonizome dataset PFOCR Pathway Figure Associations 2023

Activity motifs reveal principles of timing in transcriptional control of the yeast metabolic network (Pathway Figure Optical Character Recognition, )

Study: PMC2651818
Link: https://pfocr.wikipathways.org/figures/PMC2651818__F3.html
Set type: pathway

Genes (7):
FBP1 GPD1 GPD2 GPN2 GPN3 PGK1 TPI1
